Organism: Homo sapiens
Source: miEAA, GO Annotations indirect mature

microRNAs (1):
hsa-miR-26b-5p

microRNA set: neutral, basic amino acid:sodium:chloride symporter activity (GO:0015374)
